Organism: Homo sapiens
Source: miEAA, NPInter mature

microRNAs (2):
- hsa-miR-10b-3p
- hsa-miR-155-3p

microRNA set: RGP1
